Organism: Caenorhabditis elegans
Source: Gene Ontology annotations
Aspect: biological process
Evidence codes: IBA biological aspect of ancestor

Genes annotated directly (2):
- C56G2.15 (N-acetyltransferase domain-containing protein): involved in, IBA
- Y57G11C.1147 (Protein BRICK1): involved in, IBA

Further genes annotated to more specific terms (25):
- add-1 (Adducin-related protein 1;Class II aldolase/adducin N-terminal domain-containing protein)
- arx-7 (Actin-related protein 2/3 complex subunit 5)
- C46H11.3 (putative actin-related protein 2/3 complex subunit 5)
- cap-1 (F-actin-capping protein subunit alpha)
- cap-2 (F-actin-capping protein subunit beta)
- cas-1 (Adenylyl cyclase-associated protein;C-CAP/cofactor C-like domain-containing protein)
- cas-2 (C-CAP/cofactor C-like domain-containing protein)
- daam-1 (FH2 domain-containing protein)
- dbn-1 (DreBriN 1/DreBriN-like (where Drebrin is from Developmentally REgulated BRaIN protein) family homolog)
- F53E2.2 (Actin-depolymerizing factor 1)
- F54F2.7 (uncharacterized protein)
- fli-1 (Protein flightless-1 homolog)
- gex-2 (Cytoplasmic FMR1-interacting protein homolog)
- gsnl-1 (Gelsolin-like protein 1)
- lev-11 (Levamisole resistant protein 11;Tropomyosin;Tropomyosin isoforms a/b/d/f;Tropomyosin isoforms c/e)
- mtpn-1 (ANK_REP_REGION domain-containing protein)
- R07G3.8 (CYRIA/CYRIB Rac1 binding domain-containing protein)
- T10D4.6 (SAM domain-containing protein)
- tmd-2 (Tropomodulin)
- twf-2 (Twinfilin)
- unc-78 (Actin-interacting protein 1)
- unc-94 (Tropomodulin)
- vab-19 (ANK_REP_REGION domain-containing protein)
- viln-1 (HP domain-containing protein)
- wsp-1 (CRIB domain-containing protein)

GO term: regulation of actin polymerization or depolymerization
Any process that modulates the frequency, rate or extent of the assembly or disassembly of actin filaments by the addition or removal of actin monomers from a filament.
Identifier: GO:0008064
Parent terms: is a regulation of actin filament length; is a regulation of actin filament organization
Regulates: regulates actin polymerization or depolymerization
Child terms with annotated genes: regulation of actin filament polymerization (25); regulation of actin filament depolymerization (12)
